N-Methyl-N-nitrosourea
Homo sapiens, DSigDB

Evidence: PubChem bioassay activity

Targets (1):
- HSPB1 (heat shock protein family B (small) member 1): Ratio Potency (uM) 52.879 uM
